cdc
Homo sapiens, Harmonizome dataset GeneRIF Biological Term Annotations

Set type: biological term
Association: gene-biological term associations from literature-supported statements describing functions of genes
Measurement: association by literature curation

Genes (10):
- CDC14A (cell division cycle 14A)
- CDC14B (cell division cycle 14B)
- CDC25A (cell division cycle 25A)
- CDC25C (cell division cycle 25C)
- CFTR (CF transmembrane conductance regulator)
- DCX (doublecortin)
- ERBB2 (erb-b2 receptor tyrosine kinase 2)
- HIF1A (hypoxia inducible factor 1 subunit alpha)
- SMARCB1 (SWI/SNF related BAF chromatin remodeling complex subunit B1)
- TP53 (tumor protein p53)
